# autosomal dominant distal hereditary motor neuronopathy 14

Organism: Homo sapiens
Source: Alliance of Genome Resources disease annotations
Evidence codes: IAGP association of genotype and phenotype

An autosomal dominant distal hereditary motor neuronopathy that has material basis in heterozygous mutation in the DCTN1 gene on 2p13.1.

Associated genes (1):
- DCTN1 (dynactin subunit 1): implicated, IAGP

Identifier: DOID:0111202
Synonyms: DHMN7B; distal hereditary motor neuronopathy, Harding type VIIB; distal hereditary motor neuronopathy type 7B; distal hereditary motor neuronopathy, type VIIB; distal hereditary motor neuropathy, Harding type VIIB; distal hereditary motor neuropathy type VIIB
Parent terms: is a autosomal dominant distal hereditary motor neuronopathy
